Organism: Drosophila melanogaster
Source: Gene Ontology annotations
Aspect: molecular function
Evidence codes: IBA biological aspect of ancestor

Genes annotated directly (1):
- grp (grapes): enables, IBA

GO term: histone H3T11 kinase activity
Catalysis of the reaction: histone H3-threonine (position 11) + ATP = histone H3-phosphothreonine (position 11) + ADP. This reaction is the addition of a phosphate group to the threonine residue at position 11 of histone H3.
Identifier: GO:0035402
Synonyms: histone H3-T11 kinase activity; histone kinase activity (H3-T11 specific); histone threonine kinase activity (H3-T11 specific); histone-threonine kinase activity (H3-T11 specific)
Parent terms: is a protein serine/threonine kinase activity; is a histone H3 kinase activity
